Gene set: Serum dimethylarginine levels (symmetric)
Species: Homo sapiens
Database: Harmonizome dataset GWAS Catalog SNP-Phenotype Associations
Link: https://www.ebi.ac.uk/gwas/search?query=Serum dimethylarginine levels (symmetric)
Set type: phenotype
Association: gene-phenotype associations by manual GWAS curation
Measurement: genetic association by data aggregation from genome-wide association and other genetic association studies

Genes (14):
- AGXT2 (alanine--glyoxylate aminotransferase 2)
- DDAH1 (dimethylarginine dimethylaminohydrolase 1)
- SLC25A45 (solute carrier family 25 member 45)
- SNX29 (sorting nexin 29)
- ERBB4 (erb-b2 receptor tyrosine kinase 4)
- C1GALT1 (core 1 synthase, glycoprotein-N-acetylgalactosamine 3-beta-galactosyltransferase 1)
- SYCP2L (synaptonemal complex protein 2 like)
- THSD4 (thrombospondin type 1 domain containing 4)
- SLCO3A1 (solute carrier organic anion transporter family member 3A1)
- NUCKS1 (nuclear casein kinase and cyclin dependent kinase substrate 1)
- MIR3667HG (MIR3667 host gene)
- PTPN13 (protein tyrosine phosphatase non-receptor type 13)
- LRP1B (LDL receptor related protein 1B)
- CDH13 (cadherin 13)
